# Neuromuscular dysphagia

Organism: Homo sapiens
Source: Human Phenotype Ontology gene annotations

Genes with this phenotype in their diseases (11):
- ACTA1 (actin alpha 1, skeletal muscle): Childhood-onset nemaline myopathy (ORPHA:171439, frequent)
- COQ2 (coenzyme Q2, polyprenyltransferase): Multiple system atrophy, cerebellar type (ORPHA:227510, frequent)
- FARS2 (phenylalanyl-tRNA synthetase 2, mitochondrial): Autosomal recessive spastic paraplegia type 77 (ORPHA:466722, occasional)
- GALC (galactosylceramidase): Late-infantile/juvenile Krabbe disease (ORPHA:206443, occasional)
- KBTBD13 (kelch repeat and BTB domain containing 13): Childhood-onset nemaline myopathy (ORPHA:171439, frequent)
- KLHL41 (kelch like family member 41): Childhood-onset nemaline myopathy (ORPHA:171439, frequent)
- MAPT (microtubule associated protein tau): Progressive supranuclear palsy-predominant parkinsonism syndrome (ORPHA:240085, occasional); Classic progressive supranuclear palsy syndrome (ORPHA:240071, occasional)
- MYPN (myopalladin): Childhood-onset nemaline myopathy (ORPHA:171439, frequent)
- NEB (nebulin): Childhood-onset nemaline myopathy (ORPHA:171439, frequent)
- TPM2 (tropomyosin 2): Childhood-onset nemaline myopathy (ORPHA:171439, frequent)
- TPM3 (tropomyosin 3): Childhood-onset nemaline myopathy (ORPHA:171439, frequent)

Identifier: HP:0002068
Parent terms: is a Dysphagia
